Organism: Drosophila melanogaster
Source: TFLink, small-scale evidence

Targets (1):
- rpr (reaper): electrophoretic mobility shift assay [REDfly]; PMID 19282966, 20965965

Transcription factor: disco (disconnected)
